Organism: Xenopus tropicalis
Source: Gene Ontology annotations
Aspect: biological process
Evidence codes: IBA biological aspect of ancestor; IEA electronic annotation

Genes annotated directly (5):
- aptx (aprataxin): acts upstream of or within, IEA | involved in, IBA
- pnkp (polynucleotide kinase 3'-phosphatase): involved in, IBA
- tdp1 (tyrosyl-DNA phosphodiesterase 1): acts upstream of or within, IEA
- xndc1n (XRCC1 N-terminal domain containing 1, N-terminal like): acts upstream of or within, IEA
- xrcc1 (X-ray repair complementing defective repair in Chinese hamster cells 1): acts upstream of or within, IEA

GO term: single strand break repair
The repair of single strand breaks in DNA. Repair of such breaks is mediated by the same enzyme systems as are used in base excision repair.
Identifier: GO:0000012
Parent terms: is a DNA repair
